GO term: regulation of translational termination
Species: Pseudomonas aeruginosa PAO1
Database: Gene Ontology annotations
Description: Any process that modulates the frequency, rate or extent of translational termination.
Identifier: GO:0006449
Parent terms: is a regulation of translation; is a regulation of protein-containing complex disassembly
Regulates: regulates translational termination
Aspect: biological process
Evidence codes: IEA electronic annotation

Genes annotated directly (1):
- prfC (peptide chain release factor 3): involved in, IEA
